# positive regulation of protein polymerization

Organism: Xenopus tropicalis
Source: Gene Ontology annotations
Aspect: biological process
Evidence codes: IBA biological aspect of ancestor

Any process that activates or increases the frequency, rate or extent of the process of creating protein polymers.

Genes annotated directly (1):
- tppp3 (tubulin polymerization-promoting protein family member 3): involved in, IBA

Further genes annotated to more specific terms (21):
- nck1 (NCK adaptor protein 1)
- cdc42ep4 (CDC42 effector protein 4)
- slain2 (SLAIN motif family member 2)
- drg1 (developmentally regulated GTP binding protein 1)
- clip1 (CAP-Gly domain containing linker protein 1)
- XB5822256 (provisional ortholog of CDC42 effector protein 2)
- cdc42ep2 (CDC42 effector protein 2)
- cdc42ep5 (CDC42 effector protein 5)
- cdc42ep3 (CDC42 effector protein 3)
- vasp (vasodilator stimulated phosphoprotein)
- ankrd53 (ankyrin repeat domain 53)
- cdc42ep1 (CDC42 effector protein 1)
- LOC733735
- cracd (capping protein inhibiting regulator of actin dynamics)
- LOC100485322 (brain-specific angiogenesis inhibitor 1-associated protein 2)
- evl (Enah/Vasp-like)
- baiap2l2 (BAI1 associated protein 2 like 2)
- baiap2 (BAI1-associated protein 2)
- baiap2l1 (BAI1 associated protein 2 like 1)
- nck2 (NCK adaptor protein 2)
- slain1 (SLAIN motif family member 1)

Identifier: GO:0032273
Synonyms: up regulation of protein polymerization; up-regulation of protein polymerization; upregulation of protein polymerization
Parent terms: is a positive regulation of protein-containing complex assembly; is a regulation of protein polymerization
Regulates: positively regulates protein polymerization
Child terms with annotated genes: positive regulation of actin filament polymerization (16); positive regulation of microtubule polymerization (5)
